Disease: pustulosis of palm and sole
Species: Homo sapiens
Database: Alliance of Genome Resources disease annotations
Identifier: DOID:4398
Synonyms: acropustulosis; palmoplantar pustulosis; pustular psoriasis of the palms and/or soles
Parent terms: is a dermatitis; is a psoriasis
Evidence codes: IAGP association of genotype and phenotype

Associated genes (2):
- LTA (lymphotoxin alpha): implicated, IAGP PMID:12691703
- TNF (tumor necrosis factor): implicated, IAGP PMID:12691703

Shown not to apply (1):
- TNF : not implicated, IAGP PMID:11019918
